Compounds and their targets, Probes & Drugs
Organism: Homo sapiens

ETHOXYCLUSIN: CYP2D6 (biochemical pActivity 4.06); CYP3A4 (biochemical pActivity 6.36)
sparteine: CYP2D6 (biochemical pActivity 4.22); KMT2A (biochemical pActivity 4.4); MEN1 (biochemical pActivity 4.4)
Myoferlin inhibitor 1: CYP2D6 (biochemical pActivity 4.3); CYP2C9 (biochemical pActivity 4.69); MYOF (biochemical pActivity 7.03)
ERMANIN: CYP2D6 (biochemical pActivity 4.34); CYP3A4 (biochemical pActivity 4.66)
AMONAFIDE: CYP2D6 (biochemical pActivity 4.4); FTO (biochemical pActivity 4.73)
ROPANICANT: CYP2D6 (biochemical pActivity 4.42); CHRNA4 (cellular pActivity 6.98); CHRNB2 (cellular pActivity 6.98)
GLPG-1205: CYP2D6 (biochemical pActivity 4.46); GPR84 (negative allosteric modulator, antagonist; biochemical pActivity 9.0; cellular pActivity 6.21; drug target)
PD132637: CYP2D6 (biochemical pActivity 4.5); LEF (biochemical pActivity 4.9); CYP1A2 (biochemical pActivity 5.4)
RO5263397: CYP2D6 (biochemical pActivity 4.5); TAAR1 (cellular pActivity 7.77)
WAY-297418: CYP2D6 (biochemical pActivity 4.55); CYP3A4 (biochemical pActivity 4.6)
ML077: CYP2D6 (biochemical pActivity 4.62); SLC12A5 (cellular pActivity 6.27)
PD119797: CYP2D6 (biochemical pActivity 4.7); CYP2C19 (biochemical pActivity 4.5); TSHR (biochemical pActivity 5.3)
SUVN-502: CYP2D6 (biochemical pActivity 4.71); CYP3A4 (biochemical pActivity 4.44); HTR6 (cellular pActivity 7.86)
ACODAZOLE: CYP2D6 (biochemical pActivity 4.74)
PD232267: CYP2D6 (biochemical pActivity 4.75); CYP2C19 (biochemical pActivity 5.7); CYP2C9 (biochemical pActivity 5.45)
WDR5-0102: CYP2D6 (biochemical pActivity 4.75); WDR5 (biochemical pActivity 5.16; cellular pActivity 5.16); ALDH1A1 (biochemical pActivity 4.7)
PD134305: CYP2D6 (biochemical pActivity 4.78); KCNH2 (cellular pActivity 5.82); CCR5 (cellular pActivity 8.51)
GBR-12289: CYP2D6 (biochemical pActivity 4.82)
PD190455: CYP2D6 (biochemical pActivity 4.89); CACNA1H (biochemical pActivity 5.92; cellular pActivity 6.22)
ROTOXAMINE: CYP2D6 (biochemical pActivity 4.9)
Epi-galantamine: CYP2D6 (biochemical pActivity 4.9); CYP2C9 (biochemical pActivity 6.1); CYP2C19 (biochemical pActivity 6.0)
ISOPROPYL PYRROLIZINE: CYP2D6 (biochemical pActivity 4.96)
ENCALERET: CYP2D6 (biochemical pActivity 4.96); ADRB2 (biochemical pActivity 5.77); CASR (allosteric modulator, modulator; biochemical pActivity 7.9; cellular pActivity 7.92)
PD182272: CYP2D6 (biochemical pActivity 5.0)
PD189787: CYP2D6 (biochemical pActivity 5.0); CYP2C9 (biochemical pActivity 5.0); EPHX2 (biochemical pActivity 9.0)
BMS-378806: CYP2D6 (biochemical pActivity 5.01); ENV (biochemical pActivity 5.06)
LM985: CYP2D6 (biochemical pActivity 5.06)
PD150729: CYP2D6 (biochemical pActivity 5.07)
PD128402: CYP2D6 (biochemical pActivity 5.1); STFA3 (biochemical pActivity 9.0); PORCN (cellular pActivity 9.0)
Nazartinib: CYP2D6 (biochemical pActivity 5.16); EGFR (inhibitor; covalent; biochemical pActivity 9.0; cellular pActivity 7.96; drug target)
BMS694153: CYP2D6 (biochemical pActivity 5.2); CYP3A4 (biochemical pActivity 4.85); CALCRL (biochemical pActivity 10.89; cellular pActivity 10.59)
(S)-Laudanosine: CYP2D6 (biochemical pActivity 5.2); LMNA (biochemical pActivity 6.5)
PD138463: CYP2D6 (biochemical pActivity 5.21); EGFR (covalent; biochemical pActivity 7.14; cellular pActivity 8.58)
CINCHONINE: CYP2D6 (biochemical pActivity 5.22)
AMPA receptor modulator-10: CYP2D6 (biochemical pActivity 5.22); GRIA2 (cellular pActivity 5.0)
Antihistamine-1: CYP2D6 (biochemical pActivity 5.27); KCNH2 (biochemical pActivity 6.09; cellular pActivity 5.76); HRH1 (biochemical pActivity 8.16; cellular pActivity 8.16)
PD027668: CYP2D6 (biochemical pActivity 5.4); CYP1A2 (biochemical pActivity 5.4)
PD218390: CYP2D6 (biochemical pActivity 5.4); GPR6 (cellular pActivity 4.54)
RO5256390: CYP2D6 (biochemical pActivity 5.44); TAAR1 (biochemical pActivity 8.46; cellular pActivity 7.75)
Parimifasor: CYP2D6 (biochemical pActivity 5.5)
